Transcription factor: foxh1 (forkhead box H1) (part 1 of 2)
Species: Danio rerio
Database: TFLink, small- and large-scale evidence

Targets (4713):
-, a2m2f, a2m3h, aacs, aadacl4, aak1a, aak1b, aamp, aanat2, aard, aasdh, abca1a, abca1b, abca2, abca4a, abcb10, abcb7, abcc1, abcc13, abcc2, abcc5, abcc6a, abcc6b.1, abcd3a, abce1,
abcf2b, abcg2c, abch1, abhd10a, abhd11, abhd16a, abhd17aa, abhd2b, abi2b, abi3a, abl1, ablim1b, ablim2, acaca, acap2b, acap3a, acap3b, acbd5b, ace2, acin1a, ackr4b, acot11b, acot12, acot13, acot17,
acp2, acsl1a, acsl3b, acsl4a, acsm3, acss1, acss3, acta1a, actba, actl6b, actn4, acvr1ba, acvr2aa, acvrl1, acy1, adad1, adam10a, adam15, adam17a, adam28, adam9a, adamts1, adamts12, adamts18, adamts3,
adap2, adarb1a, adcy2a, adcy2b, adcy6b, adcy7, adcyap1b, add3a, adgrb3, adgrd1, adgrd2, adgre5b.3, adgrg1, adgrg2a, adgrl2a, adi1, adipor1a, adisspa, admp, adnp2a, adnp2b, adoa, adora2aa, adorb1a, adra1ba,
adrb3a, adss2, adss2l, aebp2, afap1l1a, aff2, aff3, afg1lb, afg2a, afmid, afp4, agbl1, agla, agpat2, agrn, agtr1a, agtr1b, agxta, agxtb, ahcy, ahcyl2b, ahdc1, aicda, aida, aif1l,
aifm1, aifm4, akap10, akap12b, akap6, akap8l, akirin2, akr1a1a, akr1a1b, akt2l, akt3a, alad, alas1, aldh1a2, aldh3a2b, aldh5a1, aldoaa, aldob, alg5, alg6, alkal1, alkal2b, alox12, alpl, alx1,
alyref, ambp, ambra1a, amer3, amfra, ammecr1, amn1, amotl2a, ampd2b, ampd3b, anapc1, anapc10, angpt4, angptl4, angptl6, ank1a, ank1b, ank2b, ank3a, ank3b, ankhb, ankmy1, ankmy2b, ankrd10a, ankrd10b,
ankrd11, ankrd12, ankrd13c, ankrd13d, ankrd1a, ankrd22, ankrd24, ankrd33ab, ankrd37, ankrd44, ankrd46b, ankrd50l, ankrd55, anks1b, ano2b, ano3, ano5b, ano8a, ano9a, anp32a, anpepa, anpepb.1, aopep, aox6, ap1m1,
ap1s1, ap1s2, ap2a1, ap2m1b, ap3d1, ap3m2, apba2b, apbb3, api5, apip, aplnr2, aplp2, apobec2a, apobec2b, apoc2, apoda.1, apoeb, apold1b, appa, appb, appl2, aqp8a.1, aqp8b, arb2a, arfgap2,
arfgap3, arfgef3, arfip2b, arg2, arhgap12a, arhgap12b, arhgap17b, arhgap19, arhgap20b, arhgap21a, arhgap21b, arhgap23b, arhgap24, arhgap29a, arhgap33, arhgap35b, arhgap46b, arhgap4b, arhgef10, arhgef10la, arhgef11, arhgef19, arhgef25b, arhgef3, arhgef38,
arhgef6, arhgef7a, arid3a, arid5a, arid5b, arih1l, ark2ca, ark2cb, arl11, arl2bp, arl3b, arl4d, arl5c, arl6ip4, arl8a, armh1, arnt2, arpc2, arpc3, arpc5lb, arpp21, arr3a, arr3b, arrdc2, arv1,
arvcfa, arvcfb, asap1a, asb15a, asb18, asb2a.1, asb2b, asb3, asb5a, asb5b, asb8, ascc1, ascl1a, asf1ba, asgr1a, ash1l, ash2l, asic2, asip2b, aspa, asph, asphd2, aspn, aste1b, atad3,
atad5a, atf1, atf3, atf4b, atf6, atf7a, atf7ip, atf7ip2, atg101, atg13, atg2b, atg5, atg7, atmin, atoh1c, atosa, atosb, atp10b, atp11c, atp13a1, atp13a3, atp1a1a.1, atp1a1a.4, atp1a3b, atp1b1a,
atp1b1b, atp1b2a, atp23, atp2a1, atp2a2a, atp2a3, atp2b1b, atp2b2, atp2b3a, atp2b4, atp5f1c, atp5mc3a, atp5mg, atp5pb, atp6ap1la, atp6ap2, atp6v0a2a, atp6v0b, atp6v0ca, atp6v0cb, atp6v0d1, atp7a, atp8a2, atr, atrn,
atrnl1b, atrx, atxn1b, atxn7l3a, aurka, aurkb, auts2a, auts2b, axin1, azin1a, b2m, b3galnt2, b3galt2, b3glcta, b3gnt2l, b3gnt5b, b4galnt1b, b4galnt2.2, b4galt3, b4galt4, baalca, babam1, bach2a, bach2b, bada,
bahcc1b, bambia, banf1, banp, barhl1a, barhl1b, barx2, basp1, batf2, baz2ba, bbc3, bbln, bbof1b, bbs12, bbs5, bbx, bcam, bcar1, bcar3, bcat2, bckdhb, bckdk, bcl11aa, bcl11ba, bcl2l10,
bcl6b, bcl7a, bcl7bb, bcl9, bco1, bcor, bcorl1, bdnf, bend3, bhlhe22, bicdl1, bicdl2l, bicra, bida, bif1.1, bif1.2, birc5b, blf, blmh, bloc1s6, bltp3a, blzf1, bmb, bmf2, bmi1b,
bmp10, bmp10l, bmp2b, bmp6, bmp7a, bmper, bmpr1aa, bmpr1ab, bmpr1bb, bnip2, bnip3la, boc, bod1l1, boka, bop1, bptf, brca2, brd2a, brd3b, brd4, brd7, brd8a, brd8b, brd9, brf1b,
brinp3a.1, brip1, brix1, brms1, brms1lb, brpf3b, brsk2a, bsx, btaf1, btbd10a, btbd10b, btbd16, btbd2a, btbd2b, btg1, btg2, bub1, c1galt1b, c1qc, c1ql2, c1ql3a, c1ql3b, c1ql4b, c1qtnf12, c1qtnf6a,
c7b, ca10a, ca10b, ca8, caap1, cab39, cabcoco1, cables1, cables2a, cabp2a, cabp4, cabp5a, cabp7b, cachd1, cacna1ab, cacna1c, cacna1da, cacna1fb, cacna1g, cacna2d4b, cacnb2a, cacnb4a, cacnb4b, cacng8a, cadpsa,
cahz, calb2b, calca, calcoco1a, calcrl2, calm1a;calm1b;calm2a;calm2b;calm3a;calm3b, calml4a, caln1, calua, camk1b, camk1db, camk2a, camkmt, camsap1b, camsap2b, camta1a, cant1b, canx, capga, capgb, capn1, capn15, capn7, capn9, capns1a,
capns1b, caprin1b, capzb, card19, carmil2, caska, caskin1, casp17, casp20, casp3a, casp6b.1, casp7, casq1a, cast, cav2, cavin1b, cbln1, cbln13, cbr1, cbr4, cbx1a, cbx2, cbx3a, cbx3b, cbx5,
cbx8a, cc2d1a, cc2d1b, ccdc106b, ccdc117, ccdc120b, ccdc136b, ccdc141, ccdc142, ccdc17, ccdc170, ccdc175, ccdc18, ccdc30, ccdc57, ccdc6b, ccdc71, ccdc77, ccdc88c, ccdc9, ccdc92ba, ccl36.1, ccm2, ccn1, ccn1l1,
ccnb3, ccnc, ccnd1, ccnd2a, ccne1, ccnf, ccnj, ccno, ccnt2b, ccnyl1, ccsapb, ccser1, cct2, cct5, cd248a, cd302, cd36, cd4-1, cd40lg, cd99l2, cdaa, cdab, cdc123, cdc14aa, cdc14ab,
cdc25b, cdc27, cdc34a, cdc34b, cdc42, cdc42bpab, cdc42bpb, cdc42ep3, cdc42ep4a, cdc45, cdc50c, cdc7, cdca4, cdh1, cdh11, cdh12a, cdh18a, cdh24b, cdh26.1, cdh7b, cdhr5-rs, cdipt, cdk12, cdk13, cdk6,
cdkn1bb, cdkn1ca, cdnf, cdr2b, cdr2l, cdv3, cebpd, cecr2, cel.1, cela1.6, celf4, celf5a, celf6, celsr1a, celsr3, cenpa, cenpi, cenpn, cenpo, cenpw, cep131, cep15, cep170aa, cep170b, cep350,
cep41, cep43, cep70, cep85, cep85l, cep97, cept1b, cercam, cers2b, cert1a, ces2b, cetn3, cetp, cfap144, cfap161, cfap20, cfap206, cfap251, cfap36, cfap43, cfap65, cflara, cgnl1, cgref1, ch25hl1.1,
chaf1a, chchd2, chchd3b, chchd5, chd1, chd4b, chd6, chd7, chd8, chd9, chia.4, chka, chl1a, chlsn, chmp1a, chmp2bb, chmp5a, chmp6a, chn1, chn2, chordc1b, chrd, chrm4a, chrna11, chrna4b,
chrna8, chrnb4, chrnb5b, chs1, chst11, chsy1, chtf8, chtopa, cica, cipcb, cirbpb, ciroz, cisd1, cited1, ckap2l, ckmt1, clasp2, clasrp, clcf1, clcn1a, clcn3, clcn4, cldc1, cldn10e, cldn12,
cldn15lb, cldng, clec11a, clic2, clic3, clic5b, clk4a, clk4b, clmn, cln3, clns1a, clockb, clptm1l, clrn2, clstn1, clybl, cmasa, cmip, cmlc1, cmn, cmpk1, cmss1, cmtm7, cmtr1, cnbpa,
cnih2, cnksr2a, cnksr2b, cnmd, cnn3a, cnnm2b, cnnm4b, cnot1, cnot11, cnot2, cnot3a, cnot4b, cnot8, cnppd1, cnpy1, cnpy2, cnstb, cntn2, cntn3a.1, cntn3a.2, cntnap2a, cntnap5a, cntrl, coa3b, cobl,
cobll1b, cog3, cog5, cog8, coil, col11a1a, col12a1a, col14a1b, col15a1b, col28a2b, col2a1a, col4a2, col4a3, col4a5, col4a6, col8a2, col9a2, commd6, comtb, copa, cope, copg2, cops3, cops7a, cops9,
copz2, coq5, coq8ab, coro1b, coro2aa, coro6, cotl1, cox18, cox4i2, cox5aa, cox5b2, cox8a, cpda, cpeb1b, cpeb2, cpeb4a, cplx2, cplx4c, cpne5a, cpne5b, cpne9, cpox, cpsf1, cpsf2, crabp1a,
crabp2a, crabp2b, cratb, crbn, creb3l1, creb3l2, crebbpa, crebbpb, crebzf, creld1b, crema, crfb16, crhbp, crhr2, crip2, crip3, cript, crispld1a, crlf1a, crlf1b, crp2, crp3, crtam, crtap, crtc1a,
crtc2, cry1a, cry3b, cry5, cryba1a, cryba1l1, crybb1l1, crybb1l2, crybb2, crybb3, crybg1a, crybg1b, crygm2d8, crygm2f, crygm7, cryl1, cs, csgalnact2, csmd3a, csnk1a1, csnk1da, csnk1g2a, csnk1g2b, csnk2a2b, csnk2b,
csrp3, ctbp1, ctbp2a, ctdnep1b, ctdspla, cth, cth1, cthrc1a, ctnna1, ctnnb1, ctnnb2, ctnnbl1, ctnnd2b, ctps1a, ctsc, ctss2.1, ctu2, ctxn1, cuedc1b, cuedc2, cul1b, cul2, cux1a, cux1b, cux2b,
cxcl11.5, cxcl11.6, cxcl12b, cxcl14, cxcr4a, cxxc4, cxxc5b, cyc1, cyp17a2, cyp1d1, cyp24a1, cyp26a1, cyp26b1, cyp26c1, cyp27b1, cyp27c1, cyp2aa11, cyp2p7, cyp2r1, cyp2v1, cyp2y3, cyp46a1.2, cyp46a1.4, cyp4f3, cyp4v2a,
cyp51a1, cyriba, cyth4b, daam1a, dab1b, dacha, dachc, dact1, dact2, dap, dapk1, dazap2, dbf4b, dbn1, dbnlb, dbr1, dcaf12, dcaf13, dcaf17, dcaf8, dcbld2, dcc, dchs1a, dclk2b, dcp2,
dcps, dctpp1, dcun1d2b, dcun1d3, dcun1d5, ddah2, ddb1, ddb2, ddhd1b, ddit3, ddit4, ddr2b, ddx17, ddx19b, ddx20, ddx21, ddx39ab, ddx42, ddx47, ddx49, ddx5, ddx6, dedd, dek, dennd2b,
dennd2db, dennd3b, dennd5b, depdc4, depdc7a, desi1b, desma, dgat1a, dgkh, dgki, dgkza, dgkzb, dharma, dhfr, dhps, dhrs13a.1, dhrs3a, dhrsx, dhtkd1, dhx16, dhx29, dhx30, dhx32a, dhx36, dhx8,
diabloa, diaph2, dido1, dimt1l, dio2, dip2ca, dipk1c, dixdc1b, dkc1, dkk2, dla, dlc, dleu7, dlg1a, dlg2, dlg3, dlg4b, dlgap2b, dlst, dlx1a, dlx4b, dmac2l, dmc1, dmd, dmgdh,
dmrt1, dmtf1, dmtn, dnaaf10, dnah1, dnai1.2, dnaja1, dnaja2a, dnaja2b, dnajb12b, dnajc1, dnajc16l, dnajc19, dnajc24, dnajc30b, dnajc5aa, dnajc5ab, dnajc5b, dnajc9, dnal4b, dnali1, dnase1l1, dner, dnm1b, dnmt1,
dnttip2, dock4a, dock4b, dock5, dock6, dock7, dok1a, dolpp1, dorip1, dpf2l, dpf3, dpp3, dpp4, dpp9, dpt, dpy19l1l, dpy30, dpyda, dpysl4, dpysl5b, drap1, drc10, drc11, drc12, drc7,
drd3, drd4a, drgx, drosha, dscama, dscamb, dscaml1, dstyk, dtl, dtnbp1a, dtwd1, dtwd2, dtx2, dtx3lb.2, dtx4a, dtx4b, dus1l, dus4l, dusp1, dusp11, dusp16, dusp22a, dusp22b, dusp6, dusp7,
dvl1b, dvl3b, dync1i1, dync1li2, dynll1, dynll2b, dyrk1aa, dyrk1ab, dyrk1b, dyrk2, dyrk4, dzip1, e2f1, e2f3, e2f5, eaf1, ebf1a, ebf2, ebf3a, ebf3b, echs1, eci1, ecm1b, ecsit, eda,
edc4, edil3a, edn1, ednraa, ednrba, edrf1, eed, eef1a1a, eef1b2, eef2a.1, eeig1a, efcab7, efemp2a, efemp2b, efna1a, efna1b, efna2a, efna4, efr3a, efs, egfra, egln3, ehd1b, ehd4, ehf,
eif1b, eif2ak3, eif2b5, eif2s2, eif3c, eif3d, eif3g, eif3jb, eif4bb, eif4e1c, eif4ebp1, eif4g3a, eif4g3b, eif4h, eif5a, eif5a2, eif5b, ek1, elac1, elapor1, elavl1a, elavl2, elavl3, elf1, elf3,
elk1, ell, elmo1, elmod2, eloa, elof1, elovl6, elovl6l, elp5, eme1, emid1, eml1, eml2, eml3, eml5, emp3a, emx2, emx3, en2b, enc1, endouc, eno2, enpep, enpp4, entpd1,
entpd5b, entpd8, entrep1, epas1b, epb41l4a, epc1a, epd, epdr1, epha2a, ephb4a, ephb4b, ephx2, epn3a, epoa, eprs1, eps15, eps8l1b, eps8l2, eps8l3a, epyc, erbb3b, ercc3, ercc5, ercc6, ercc8,
erf, erfl3, esama, esco1, espl1, esr1, esrp1, esrrga, esyt1b, esyt2a, etaa1a, etsrp, etv4, eva1ba, eva1c, eve1, evi5b, evi5l, ewsr1a, exoc3l1, exosc10, exosc4, exosc8, ext1a, ext2,
eya1, eya4, ezh1, ezh2, ezrb, f11r.1, f13a1b, f2rl1.2, f3a, fa2h, faap24, faim2b, fam107b, fam110d, fam114a1, fam117aa, fam117ab, fam120a, fam120c, fam133b, fam13a, fam149a, fam149b1, fam151a, fam151b,
fam161b, fam163aa, fam163ab, fam167aa, fam167b, fam174b, fam184ab, fam184b, fam193a, fam193b, fam20b, fam20cl, fam234b, fam49al, fam50a, fam53b, fam78ab, fam83h, fancl, fap, far1, farp1, farsa, fasn, fastk,
fastkd1, fat1a, fat2, fat4, faxca, fbln1, fbn3, fbp1b, fbxl15, fbxl20, fbxl7, fbxl8, fbxo25, fbxo28, fbxo38, fbxo41, fbxo44.8, fbxo48, fbxo5, fbxw11b, fcer1gl, fcf1, fdps, fech, fen1,
fer1l4, fetub, fev, fez1, fez2b, fezf2, fgf12a, fgf13b, fgf18b, fgf19, fgf2, fgf6b, fgf7, fgf8a, fgfbp3, fgfr1a, fgfr1b, fgfr2, fgl1b, fhdc3, fhip1aa, fhip1ab, fhip1b, fhit, fhl2a,
fhod3b, fibinb, fibpa, fibpb, fign, fignl1, filip1a, fkbp10a, fkbp10b, fkbp11, fkbp16, fkbp3, fkbp4, fkbp5, fkbp7, fkrp, fktn, flad1, flvcr1, fmnl1a, fmr1, fn1a, fn1b, fnbp1b, fnbp1l,
fndc1, fndc3bb, fndc5b, fnip1, fosl1b, foxa2, foxa3, foxb1a, foxc1a, foxd5, foxf2a, foxf2b, foxi1, foxi2, foxj3, foxm1, foxn2b, foxo4, foxp1a, foxp2, foxp4, foxq1a, fpgs, fpr1, fras1,
frem1b, frem2b, frmd4bb, frmd5a, frmd5b, frmd6, frmd8, frmpd1a, frs2b, fryl, frzb, fsbp, fstl5, ftcdnl1, fthl27, ftr16, ftr22, ftr51, ftr82, ftr83, ftsj3, fubp1, fubp3, fuca1.2, fundc1,
fundc2, fut7, fxr1, fxr2, fynb, fyrd1, fzd3a, fzd3b, fzd7b, fzd8b, g6pc3, gab1, gab3, gabarapa, gabbr1a, gabpa, gabpb1, gabra6a, gabrb2a, gabrb3, gabrg1, gabrr1, gabrr2a, gabrr3a, gad1b,
gadd45bb, gadd45gb.1, gal3st4, galk2, galnt10, galnt12, galnt16, galnt18a, galnt7, galnt9, galt, gamt, ganabb, gapdhs, gapvd1, gas2a, gas2l3, gata1b, gata2a, gata6, gatad2ab, gatm, gbe1a, gbgt1l1, gbgt1l3,
gbx1, gch1, gchfr, gclc, gclm, gcnt7, gdf10a, gdf3, gdf5, gdf7, gdf9, gdi2, gdpd4b, gdpd5b, gemin5, get1, get3, gfap, gfi1aa, gfi1b, gfod1, gfpt2, gfral, gga1, ggh,
ghra, ghrhra, ghrhrb, gid4, gig2g, ginm1, gins2, gipc1, git2b, gja10b, gja2, gja5a, gjb8, gjc4a.1, glceb, gldc, glg1a, glg1b, gli2a, glis1a, glis2a, glmna, glod4, glra4a, glra4b,
glrbb, glrx, glsa, glsb, glt1d1, glulb, glulc, glyctk, glyr1, gmppb, gna11a, gnai2b, gnao1a, gnas, gnb3b, gne, gng12a, gng3, gngt2b, gnl2, gnl3, gnpat2, gnpnat1, gnptab, gnrhr1,
golt1bb, gorasp1b, gosr1, got1, gpank1, gpc5b, gpd1a, gpia, gpm6ab, gpn2, gpr101, gpr143, gpr146, gpr156, gpr160, gpr161b, gpr179, gpr26, gpr55a, gpr63, gpr75, gpr84, gprin3b, gps1, gpsm1a,
gpx1b, gra, gramd1a, gramd1ba, gramd1c, grapb, grb10b, grb2b, greb1, greb1l, grhl1, grhl2b, grhl3, gria2b, gria4a, gria4b, grid1b, grid2, grifin, grik1b, grik2, grik4, grin1a, grin2bb, grin2cb,
grinaa, grip1, grip2a, grip2b, grk7a, grk7b, grm2a, grm3, grm5b, grna, grp, grpel1, grtp1a, grxcr1a, grxcr1b, gsap, gsc, gsdf, gse1a, gse1b, gsk3ab, gsk3bb, gskip, gspt1, gsr,
gstcd, gstk2, gstr, gstt2, gtf2e1, gtf2f1, gtf2f2a, gtf2h2, gtf3c2, gtpbp10, gtpbp3, guca1ab.2, guca1d, gucy2d, guk1a, gys1, h2ax1, h2az2b, h3f3a;h3f3b.1;h3-5;h3f3d, hagh, hao2, haus2, haus6, hbl2, hccsb,
hcfc2, hcls1, hcn1, hcn5, hdac6, hdac7b, hdac8, hdac9b, hdhd5, hdr, hdx, heatr5a, heatr5b, hebp2, hectd1, hectd2, hectd4, hecw1b, hecw2a, helq, helz, helz2b, hephl1a, her11, her13,
her5, her8.2, her8a, herc2, herc56.2, herpud1, hes1, hes6, hesx1, hexb, hey2, heyl, hibadha, hic1, hif1ab, hif1al, hinfp, hip1, hipk1b, hipk2, hipk3b, hist1h2a10, hist1h2a11, hist1h2a2, hist1h2a3,
hist1h4l, hist2h2l, histh1l2, hivep1, hjurp, hjv, hk1, hm13, hmbsb, hmg20a, hmga1a, hmgb1a, hmgb1b, hmgb3a, hmgn1a, hmgn1b, hmgn3, hmgn7, hmmr, hmox2b, hmx3a, hmx4, hnf4a, hnrnpa1b, hnrnpaba,
hnrnpabb, hnrnpca, hnrnpdl, hnrnph1l, hnrnpl, hnrnpl2, hnrnpr, hnrnpul1l, homer1b, homer2, homeza, hook1, hoxa11b, hoxa1a, hoxa5a, hoxa9b, hoxb6a, hoxb7a, hoxb8b, hoxc10a, hoxc11a, hoxc3a, hoxc4a, hoxc6a, hoxc6b,
hp1bp3, hprt1l, hrh2b, hrob, hs3st1l2, hs6st1b, hs6st3b, hsbp1a, hsbp1l1, hsc70, hsd17b12b, hsd17b2, hsd17b3, hsd20b2, hsd3b2, hsdl2, hsf2, hsf4, hsp70.3, hsp90ab1, hsp90b1, hspa12a, hspa13, hspa14, hspb1,
hspb2, hspb8, hspbp1, hspd1, htr3b, htr7, htr7c, htra1a, hunk, huwe1, hyal1, hyal2b, hycc1, hyi, hykk.1, hyls1, ical1, id1, idh1, idh3b, ido1, ier5, iffo2a, ifi27.3, ifng1r,
ifngr2, ifnlr1, ifnphi1, ift54, ift88, igdcc3, igdcc4, igf1ra, igf2a, igf2bp2a, igf2bp2b, igf2bp3, igfbp7, ighv9-1, ighv9-3, igldcp, igsf11, igsf9a, igsf9ba, igsf9bb, ihhb, ikbkg, il12a, il12rb2l, il13ra2,
il1rapl1b, il23r, il2rb, ilf3b, ilk, im:7138239, im:7152348, impa1, impa2, impdh1a, impg1a, incenp, inhbab, inip, ino80db, inpp4aa, inpp4ab, inpp4b, inpp5b, inpp5e, inpp5f, inpp5jb, ins, insb, insm2,
insrb, ints14, ints4, ints6l, ip6k1, ipcef1, ipmkb, ipo13b, iqce, iqsec3b, irak1, irak1bp1, irf2a, irf2bp1, irf4a, irf4b, irx1a, irx2a, irx4a, irx7, isl2a, ism2a, itga3b, itga4, itga9,
itgae.1, itgb7, itgb8, itpk1a, itpkcb, itsn2a, iws1, jac3, jade1, jade2, jag1b, jag2a, jagn1b, jak2a, jak3, jakmip1, jam2a, jam2b, jam3a, jazf1a, jhy, jmjd6, josd2, jph1a, jph3a,
jtb, jupa, kalrna, kalrnb, kank2, kank3, kansl2, kat2a, kat6b, kat7a, kat8, katnbl1, kazald2, kbtbd11, kcna1a, kcna1b, kcnc1a, kcnc1b, kcnc2, kcnd1, kcnh3, kcnh4b, kcnh5b, kcnip1b, kcnip3b,
kcnip4a, kcnj12b, kcnj19b, kcnj1a.1, kcnj1a.3, kcnk10a, kcnk13b, kcnk17, kcnk1b, kcnk2a, kcnk3a, kcnma1a, kcnn1a, kcnn1b, kcnq2b, kcnq5a, kcns3b, kcnt1a, kctd17, kctd6a, kctd6b, kdm1a, kdm2ab, kdm2ba, kdm2bb,
kdm4aa, kdm4c, kdm6a, kdm6al, kdm6bb, kdm7aa, kdm7ab, keap1a, keap1b, khdc4, khdrbs1a, khdrbs1b, khsrp, kidins220a, kif1b, kif20a, kif20ba, kif20bb, kif21b, kif23, kif26ab, kif2c, kif3ca, kif4, kif5ba,
kif5c, kifap3a, kin, kirrel2, kiss1ra, kitb, kitlgb, klf11b, klf12a, klf12b, klf17, klf2a, klf2b, klf3, klf6b, klf7a, klf8, klhl10b.2, klhl17, klhl32, klhl36, klhl4, klhl7, kmt2a, kmt2bb,
kmt2ca, kmt5c, kncn, krt1-19d, krt95, kxd1, ky, kyat3.3, l1cama, l1camb, l2hgdh, l3mbtl2, lamb1a, lamb1b, lamc1, lamp2, lancl2, larp6b, lasp1, lat, laynb, lbr, lbx2, lca5, lcat,
lck, lclat1, lcorl, lctla, ldb1a, ldb2b, ldlrad4a, lef1, lenep, lfng, lgals2a, lgals8a, lgi3, lgmn, lhfpl6, lhx4, lhx5, lim2.4, lim2.5, limk2, lin28aa, lin28ab, lin28b, lin7a, lipg,
llgl2, llph, lmbr1, lmbrd1, lmf2a, lmnb2, lmo1, lmo2, lmo4a, lmo4b, lmo7a, lmtkb, lmx1a, lnpep, lnpka, lnx1, LOC100000713, LOC100001114, LOC100001479, LOC100150236, LOC100329294, LOC100329480, LOC100329495, LOC100329607, LOC100334158,
LOC100334962, LOC100335005, LOC100535338, LOC100535636, LOC100535716, LOC100535931, LOC101882255, LOC101882451, LOC101885715, LOC101886098, LOC108179097, LOC108191962, LOC110438156, LOC110440085, LOC141380945, LOC554876, LOC556989, LOC557217, LOC557306, LOC560023, LOC560627, LOC562098, LOC563292, LOC564281, LOC564564,
LOC565691, LOC570661, LOC573743, LOC794598, LOC794838, LOC797620, LOC798522, loxl2b, loxl5b, lpar1, lpar2a, lpar2b, lpar3, lpcat1, lpcat2, lpgat1, lpin1a, lratb.1, lratd1, lratd2b, lrch4, lrfn4a, lrfn4b, lrig1, lrit1a,
lrit3a, lrit3b, lrmda, lrp12, lrp13b, lrp3, lrpprc, lrrc18a, lrrc24, lrrc41, lrrc42, lrrc4bb, lrrc4cb, lrrc58b, lrrc73, lrrc75ba, lrrc8c, lrrc8db, lrrfip2, lrrn1, lrrtm2, lrtm2a, lrwd1, lsm12b, lsm14aa,
lsm6, lsp1a, lsp1b, lsr, ltbp3, ltn1, lto1, lum, luzp2, ly75, lypc, lypd6, lyrm1, lzts2a, macf1a, macir, maco1a, maco1b, macroh2a2, mad1l1, madd, maf1a, maf1b, mafb, magi1b,
magi2a, magt1, maip1, maml1, man1a1, man1a2, man1b1b, man2a2, manba, map1aa, map1sb, map2k2a, map3k15, map3k21, map3k22, map3k4, map3k7, map3k9, map6d1, map7d1b, map7d2b, map7d3, mapk12a, mapk12b, mapk3,
mapk9, mapkbp1, mapre1a, mapre3b, mapta, march5, marchf11, marchf2, marchf6, marchf8, marcksa, marcksl1b, mark2a, mark2b, mark3b, mark4b, mast3b, matr3l1.1, mazb, mbd2, mbd3b, mbd4, mbd5, mblac2, mbnl2,
mc5ra, mcf2lb, mcm4, mcm7, mcmbp, mcrip1, mcrip2, mcu, mdfic, mdfic2, mdh1aa, mdka, mdkb, mdm2, mecom, mecp2, mecr, med1, med13a, med19b, med20, mef2aa, mef2ca, mef2d, megf6a,
meis1a, meis1b, meis2b, memo1, men1, meox1, metrnlb, mettl1, mettl16, mettl23, mettl25, mettl2a, mettl3, mettl5, mettl9, mex3b, mfge8b, mfn2, mfsd12a, mfsd2al2, mfsd8, mgaa, mgat1a, mgat1b, mgat4a,
mgat5, MGC173689, mgst3a, mgst3b, mhc1laa, mia, mib1, mibp2, mical2b, mical3b, micall2b, micu1, mideasb, mier3a, mier3b, mif4gda, minar1l, mindy2, mink1, mipepb, mis18a, misp3, mix23, mixl1, mknk1,
mknk2b, mkxa, mlf2, mlip, mllt10, mllt3, mlnl, mlx, mlxipl, mmd, mmgt1, mmp15a, mmp16b, mmp21, mnat1, mns1, mnta, mnx1, mnx2a, mob1a, mob1ba, mogat3a, mon1a, morc2, morc3b,
morf4l1, mos, mosmoa, mov10b.2, mpc1, mpc2b, mphosph10, mphosph8, mpi, mpnd, mpp3a, mpp3b, mpp7a, mpped1, mpped2a, mpripb, mpv17l, mpz, mrap2a, mri1, mrm3a, mrpl2, mrpl28, mrpl39, mrpl41,
mrpl52, mrps10, mrps18a, mrps25, mrtfab, msantd1, msh6, msi1a, msi2b, msl1b, msna, msto1, msx1b, msx3, mt-atp6, mt-co3, mt-cyb, mt-nd1, mt-nd5, mt-nd6, mt2, mta2, mtch2, mtfr1l, mthfd1b,
mthfr, mtm1, mtmr10, mtmr11, mtmr12, mtmr14, mtmr1a, mtmr3, mtnr1c, mtrex, mtrf1, mtrr, mtss1, mtss1la, mttp, mtus1b, muc5.2, muc5.3, mustn1a, mutyh, mxb, mxd4, mxi1, mybbp1a, mybl1,
mybl2a, mybpc1, mybphb, myca, mycbpap, mych, mycla, myclb, myct1a, myf6, myh10, myh7ba, myh7bb, myh7l, myh9b, myhz1.1, myl6, myl9a, mylipa, mylk4b, myo10, myo10l3, myo1b, myo1cb, myo1ea,
myo6b, myo7aa, myoc, myom1a, myoz1a, myoz2b, myt1a, myt1la, mzt1, n4bp2, naa25, naa38, nabp1a, nacc1a, nadkb, naif1, nanog, nanos2, nap1l1, nap1l4b, napba, napgb, narf, nasp, nat16,
natd1, nav1a, nav2b, nav3, naxd, nbas, nbeab, nbeal1, nbr1a, ncam1a, ncam1b, ncbp3, nceh1a, ncf1, nck2b, nckap5l, ncln, ncmap, ncoa1, ndel1a, ndfip1, ndfip1l, ndp, ndr1, ndrg3a,
ndst1b, ndst2a, ndufaf2, ndufaf8, ndufb5, ndufb6, ndufs1, ndufs8b, neb, necap1, nectin1b, nedd1, nedd4a, neff2, nek12, nelfe, net1, neto1, neu1, neu3.1, neurl1ab, neurl1b, neurod6a, neurog1, nexmifa,
nexn, nf1a, nf1b, nf2b, nfat5b, nfatc4, nfe2l2b, nfia, nfic, nfil3, nfil3-5, nfil3-6, nfixb, nfkb2, nfkbiaa, nfxl1, nfya, nfyal, nfyba, nfybb, ngdn, ngfa, ngrn, ngs, nherf1a,
nhlh2, nhsl1a, nhsl2, niban2a, nif3l1, nip7, nipa2, nipal4, nisch, nit1, nitr12, nkain4, nkd2a, nkd3, nkrf, nkx2-9, nkx2.1, nkx2.2b, nkx6-2, nle1, nlgn2a, nlgn3a, nlk1, nlrx1, nme2b.1
